Disease: partial androgen insensitivity syndrome
Species: Homo sapiens
Database: Rat Genome Database disease ontology annotations
Description: An androgen insensitivity syndrome that is characterized by a 46,XY karyotype and testes that produce age-appropriate androgen levels but have undermasculinized external genitalia due to defects in androgen action.
Identifier: DOID:0080776
Synonyms: ANDROGEN INSENSITIVITY, PARTIAL, WITH OR WITHOUT BREAST CANCER; FAMILIAL INCOMPLETE MALE PSEUDOHERMAPHRODITISM, TYPE 1; PAIS; partial androgen insensitivities; Partial Androgen Insensitivity; Partial Androgen-Insensitivity Syndromes
Parent terms: is a X-linked recessive disease; is a androgen insensitivity syndrome
Evidence codes: IAGP association of genotype and phenotype

Genes annotated directly (1):
- AR (androgen receptor): IAGP from ClinVar; IAGP from OMIM; IAGP from ClinVar PMID:10221692; 10 more
